# TFAP2E (transcription factor AP-2 epsilon)

Organism: Homo sapiens
Source: ChEA3, ARCHS4 co-expression library
Content: the 300 genes whose expression follows the factor's most closely across public RNA-seq samples

Co-expressed genes (300):
ARHGAP9, POLD2P1, CEACAMP1, LINC00265-3P, KRT16P3, RFPL4AP5, ACTN4P1, PHLDB3, CHST12, JUND, OR2AI1P, CPXCR1, INSYN2B, SPATA31A6, OR10G9, RTL3, MTCL1P1, GIMAP7, GOLGA8G, CRYGA, DEAF1, FOXS1, HEBP2, GMFG, RETREG2,
POLR2J2, ARHGDIB, SLC2AXP1, IGHV3-50, CYP4F44P, KLRK1, PTPRCAP, CD52, GOLGA8UP, KCNG1, FAM30B, KCNC1, HEXIM1, ELK1, TTC24, GOLGA8F, FAM30C, RPL18AP15, RPL23AP2, ACP7, LIMD2, TSPAN32, SCNN1D, DCAF8L2, KLF8P1,
SPINK2, NUTF2P2, TMPRSS11BNL, TBX21, KRT16P1, GNLY, UBL5P3, HSH2D, B4GALT7, TRBJ1-5, OR2T27, RIN3, HCST, ANKRD34B, RGL4, PRSS57, OPRL1, ACAP1, TBC1D10C, RTN4R, NKG7, RPS23P9, TRAF3IP3, RCSD1, GPR146,
VWA2, RPL13AP25, RAC2, RPS7P13, PPP6R1, RPL35P2, PYCARD, CTSW, CST7, HIGD1AP1, CD37, ARRB2, LAT2, CES2, IGHJ1, SNX18P13, FAM106C, PSMB10, LIME1, RASAL3, KCNAB2, CBFA2T3, CCL5, ARHGAP22, P2RY8,
EIF4EBP3, RPS21P4, RIPK3, LY6G5C, SASH3, SEPTIN1, CD74, ZFP36L2, ICAM3, PARVG, RPL13AP20, OR4B2P, LSP1, GMIP, LINGO2, ATP6V1G2, RPL7AP64, OR10G4, MACROH2A1, TMSB4XP1, RPS11P1, LPA, ARHGAP4, RPL7AP66, TMSB10P1,
RPL10AP1, RGS19, DMAC1, RPL7P44, STING1, RGS14, SYTL1, EEF1GP6, TMC8, RPS3AP5, HCLS1, HMGB1P10, RPL13AP23, SENP3, APOBEC3C, DEFB125, MFNG, PRAM1, ANO8, RASGRP2, CD3E, UCP2, SELL, VAMP1, RPL34P27,
PTPN6, RPL7AP30, DENND1C, USP17L22, IGHJ1P, RPS26P15, PFN1, RNF220, GPSM3, GLT6D1, ANKRD13D, RPL21P134, TESPA1, TMSB4XP2, LAPTM5, PSMB9, LAIR1, SPSB3, ZNF862, FLI1, ACBD6, APBB1IP, LYARP1, NFE2, SH2D2A,
TMIGD2, POLR2J3, WNT10B, UBA7, KNDC1, H3P6, WASH6P, ABHD17A, INPP5D, BIN2, HLA-E, MAP4K1, CALU, DEF6, TIPE2, CORO1A, SNRPCP18, SRP72, RPS4XP4, CD34, ZNF362, QRSL1P2, HSPE1P13, SEPTIN10, RPSAP35,
CSNK1G2, PTK2B, APOBEC3H, TSPYL2, RPL7P2, ARHGAP45, CNPY3, MTND4P31, CAT, VPS37B, CNIH2, LYL1, RPS26P28, RPS26P31, RPL7P6, DPP7, RPS3AP49, IL2RG, TRGJP2, TRADD, ARHGEF1, RPL21P33, PLAC8, GRK2, ZNF276,
OR5T3, RPS11P5, LINGO3, RPS3AP47, TMSB4X, DGKZ, NOC2LP1, LGALS9, SRSF5, IGHV3-20, EVL, CD8A, OXLD1, KIF26B, CD3D, STAG3L3, CRTC1, FES, OR1E1, OR10G8, PTPN7, MYL6P5, P2RX1, TRAC, TLE5,
HEXD, HHEX, NPM1P46, GZMA, FGD3, ITGAD, BCORL1, DDAH2, SPNS3, STMN3, MYO1G, SIT1, CARD19, OR13C4, VAMP8, CD300LF, IGKV2-4, NPFFR1, SPN, MNT, EMX1, FAM78A, PSMB5, UNC13D, IRF5,
PGLS, EBF4, CCDC88B, QTRT1, AIF1, MBOAT7, VAMP2, H3-5, GFPT1, RPS3AP25, ZAP70, AVP, ITGAL, CTNNA1, BST2, SELENOO, RPL23AP24, APLNR, RPL31P7, CORO7, GNA15, HLA-DMA, DEFB127, USP17L6P, RPS26P47
